embryonic retina morphogenesis in camera-type eye
Homo sapiens, Harmonizome dataset GO Biological Process Annotations

The process in which the anatomical structure of the retina is generated and organized in a camera-type eye during the embryonic life stage. (Gene Ontology, GO_0060059)

Link: http://amigo.geneontology.org/amigo/term/GO:0060059
Set type: biological process
Association: gene-biological process associations from curated gene annotations
Measurement: association by literature curation

Genes (8):
CDON, HIPK1, HIPK2, LHX1, LRP5, LRP6, PROX1, RBP4
